Gene set: pak2
Species: Homo sapiens
Database: Harmonizome dataset GeneRIF Biological Term Annotations
Description: p21 protein (Cdc42/Rac)-activated kinase 2. The p21 activated kinases (PAK) are critical effectors that link Rho GTPases to cytoskeleton reorganization and nuclear signaling. The PAK proteins are a family of serine/threonine kinases that serve as targets for the small GTP binding proteins, CDC42 and RAC1, and have been implicated in a wide range of biological activities. The protein encoded by this gene is activated by proteolytic cleavage during caspase-mediated apoptosis, and may play a role in regulating the apoptotic events in the dying cell. [provided by RefSeq, Jul 2008] (NCBI Entrez Gene Database, 5062)
Set type: biological term
Association: gene-biological term associations from literature-supported statements describing functions of genes
Measurement: association by literature curation

Genes (23):
- A2M (alpha-2-macroglobulin)
- ABL1 (ABL proto-oncogene 1, non-receptor tyrosine kinase)
- ARHGAP10 (Rho GTPase activating protein 10)
- CASP7 (caspase 7)
- CD4 (CD4 molecule)
- CDC42 (cell division cycle 42)
- CFL1 (cofilin 1)
- DLG1 (discs large MAGUK scaffold protein 1)
- F2 (coagulation factor II, thrombin)
- H4C16 (H4 histone 16)
- HGF (hepatocyte growth factor)
- HIRA (histone cell cycle regulator)
- MAP2K1 (mitogen-activated protein kinase kinase 1)
- PAK1 (p21 (RAC1) activated kinase 1)
- PAK2 (p21 (RAC1) activated kinase 2)
- PKN2 (protein kinase N2)
- PRKACA (protein kinase cAMP-activated catalytic subunit alpha)
- PRKCE (protein kinase C epsilon)
- RAC1 (Rac family small GTPase 1)
- SMAD1 (SMAD family member 1)
- SRC (SRC proto-oncogene, non-receptor tyrosine kinase)
- SYK (spleen associated tyrosine kinase)
- TGFB1 (transforming growth factor beta 1)
